Compound: PD148420
Species: Homo sapiens
Database: Probes & Drugs

Targets (14):
- AMPC: biochemical pActivity 4.25
- FBXO3 (F-box protein 3): biochemical pActivity 6.45
- GLF: biochemical pActivity 5.58
- HTT (huntingtin): biochemical pActivity 5.4
- KDM4E (lysine demethylase 4E): biochemical pActivity 5.5
- KEAP1 (kelch like ECH associated protein 1): biochemical pActivity 5.04
- KMT2A (lysine methyltransferase 2A): biochemical pActivity 4.85
- MEN1 (menin 1): biochemical pActivity 4.85
- NFE2L2 (NFE2 like bZIP transcription factor 2): biochemical pActivity 5.04
- NPC1 (NPC intracellular cholesterol transporter 1): biochemical pActivity 5.6
- RAB9A (RAB9A, member RAS oncogene family): biochemical pActivity 5.5
- RGS12 (regulator of G protein signaling 12): biochemical pActivity 4.95
- RORC (RAR related orphan receptor C): biochemical pActivity 5.4
- USP2 (ubiquitin specific peptidase 2): biochemical pActivity 4.95
